Organism: Homo sapiens
Source: GTRD 20.06 (part 10 of 13)
Method: at least one ChIP-seq meta-cluster of the factor in the promoter, -1000 to +100 bp from the transcription start site

Bound genes, continued:
MIR27A, MIR27B, MIR297, MIR298, MIR301A, MIR301B, MIR302A, MIR302C, MIR302CHG, MIR302D, MIR3065, MIR30A, MIR30B, MIR3119-2, MIR3120, MIR3122, MIR3124, MIR3125, MIR3126, MIR3129, MIR3130-1, MIR3130-2, MIR3131, MIR3135A, MIR3140,
MIR3142, MIR3142HG, MIR3143, MIR3146, MIR3147, MIR3147HG, MIR3149, MIR3150BHG, MIR3151, MIR3153, MIR3154, MIR3155A, MIR3158-2, MIR3160-1, MIR3160-2, MIR3161, MIR3163, MIR3165, MIR3166, MIR3168, MIR3170, MIR3173, MIR3178, MIR3180-4, MIR3180-5,
MIR3181, MIR3185, MIR3186, MIR3187, MIR3188, MIR3189, MIR3190, MIR3193, MIR3195, MIR3196, MIR3197, MIR3198-1, MIR3199-2, MIR31HG, MIR32, MIR3202-2, MIR320A, MIR320C1, MIR323B, MIR324, MIR325HG, MIR326, MIR338, MIR339, MIR33A,
MIR33B, MIR345, MIR34AHG, MIR34B, MIR34C, MIR361, MIR3611, MIR3613, MIR3619, MIR3621, MIR3622B, MIR3646, MIR3649, MIR3650, MIR3651, MIR3659, MIR3659HG, MIR365A, MIR3661, MIR3663, MIR3663HG, MIR3665, MIR3666, MIR3667, MIR3667HG,
MIR3668, MIR367, MIR3675, MIR3678, MIR3679, MIR3680-1, MIR3681HG, MIR3684, MIR3686, MIR3688-2, MIR3690, MIR374A, MIR375, MIR376A2, MIR376C, MIR378A, MIR378D2HG, MIR378F, MIR378G, MIR378H, MIR3912, MIR3913-1, MIR3914-1, MIR3914-2, MIR3918,
MIR3920, MIR3921, MIR3922, MIR3924, MIR3925, MIR3926-1, MIR3926-2, MIR3928, MIR3929, MIR3934, MIR3935, MIR3936, MIR3936HG, MIR3937, MIR3939, MIR3943, MIR3944, MIR3945, MIR3945HG, MIR3973, MIR3977, MIR411, MIR425, MIR4251, MIR4252,
MIR4256, MIR4257, MIR4258, MIR4259, MIR4262, MIR4269, MIR4271, MIR4276, MIR4277, MIR4279, MIR4280, MIR4281, MIR4285, MIR4287, MIR4288, MIR4289, MIR429, MIR4293, MIR4295, MIR4298, MIR4300HG, MIR4305, MIR4307HG, MIR4308, MIR4314,
MIR4317, MIR4322, MIR4324, MIR4328, MIR4330, MIR4418, MIR4421, MIR4422, MIR4422HG, MIR4423, MIR4425, MIR4428, MIR4429, MIR4432HG, MIR4433B, MIR4434, MIR4435-1, MIR4435-2, MIR4435-2HG, MIR4437, MIR4439, MIR4440, MIR4441, MIR4446, MIR4449,
MIR4450, MIR4453HG, MIR4456, MIR4458HG, MIR4460, MIR4462, MIR4463, MIR4464, MIR4466, MIR4470, MIR4472-1, MIR4476, MIR4477A, MIR4478, MIR4479, MIR4482, MIR4483, MIR4487, MIR4488, MIR4490, MIR4491, MIR4492, MIR4495, MIR4497, MIR449C,
MIR4500, MIR4500HG, MIR4503, MIR4505, MIR4508, MIR4510, MIR4512, MIR4513, MIR4514, MIR4515, MIR4519, MIR4520-1, MIR4520-2, MIR4521, MIR4522, MIR4525, MIR4526, MIR4527HG, MIR4529, MIR4530, MIR4531, MIR4533, MIR4536-1, MIR4537, MIR4539,
MIR454, MIR4540, MIR4633, MIR4634, MIR4637, MIR4638, MIR4639, MIR4645, MIR4646, MIR4648, MIR4650-1, MIR4654, MIR4655, MIR4656, MIR4659B, MIR4660, MIR4661, MIR4664, MIR4665, MIR4666A, MIR4669, MIR4670, MIR4672, MIR4673, MIR4674,
MIR4675, MIR4676, MIR4677, MIR4679-1, MIR4681, MIR4682, MIR4686, MIR4690, MIR4692, MIR4696, MIR4697HG, MIR4701, MIR4705, MIR4706, MIR4708, MIR4710, MIR4715, MIR4716, MIR4717, MIR4726, MIR4727, MIR4729, MIR4733, MIR4733HG, MIR4734,
MIR4736, MIR4739, MIR4740, MIR4742, MIR4744, MIR4746, MIR4749, MIR4752, MIR4753, MIR4754, MIR4755, MIR4756, MIR4757, MIR4766, MIR4767, MIR4769, MIR4770, MIR4773-1, MIR4774, MIR4776-2, MIR4777, MIR4779, MIR4780, MIR4783, MIR4787,
MIR4790, MIR4795, MIR4797, MIR4799, MIR4802, MIR4803, MIR485, MIR488, MIR489, MIR491, MIR495, MIR4999, MIR499B, MIR5002, MIR5008, MIR502, MIR503, MIR505, MIR5087, MIR5089, MIR5091, MIR5092, MIR5093, MIR5094, MIR5100,
MIR512-1, MIR512-2, MIR517B, MIR5188, MIR5189, MIR5191, MIR5192, MIR5194, MIR5197, MIR520E, MIR520G, MIR521-1, MIR522, MIR532, MIR543, MIR544B, MIR545, MIR548AA2, MIR548AC, MIR548AI, MIR548AJ1, MIR548AL, MIR548AM, MIR548AQ, MIR548AU,
MIR548AW, MIR548AX, MIR548C, MIR548D2, MIR548F1, MIR548F2, MIR548H1, MIR548H2, MIR548H3, MIR548H4, MIR548H5, MIR548J, MIR548L, MIR548M, MIR548S, MIR548U, MIR548X2, MIR548XHG, MIR548Y, MIR548Z, MIR549A, MIR550A1, MIR550A2, MIR550B1, MIR550B2,
MIR551B, MIR554, MIR556, MIR5583-1, MIR5587, MIR5588, MIR5591, MIR562, MIR563, MIR567, MIR5680, MIR5683, MIR5684, MIR5689, MIR5689HG, MIR569, MIR5690, MIR5691, MIR5693, MIR5694, MIR5695, MIR5696, MIR5698, MIR5699, MIR570,
MIR5700, MIR5706, MIR5707, MIR5708, MIR574, MIR575, MIR5787, MIR579, MIR583, MIR583HG, MIR584, MIR587, MIR589, MIR596, MIR599, MIR600HG, MIR601, MIR6068, MIR6069, MIR607, MIR6070, MIR6076, MIR6077, MIR6080, MIR6081,
MIR6083, MIR6088, MIR6089, MIR609, MIR6090, MIR6124, MIR6126, MIR6133, MIR6134, MIR615, MIR616, MIR618, MIR621, MIR623, MIR625, MIR626, MIR627, MIR629, MIR634, MIR635, MIR638, MIR641, MIR642A, MIR645, MIR647,
MIR648, MIR6499, MIR6503, MIR6504, MIR6507, MIR6508, MIR6509, MIR6511A2, MIR6511A4, MIR6512, MIR6514, MIR6515, MIR657, MIR661, MIR662, MIR663B, MIR668, MIR6715A, MIR6715B, MIR6718, MIR6720, MIR6728, MIR6731, MIR6735, MIR6737,
MIR6744, MIR6745, MIR6747, MIR6752, MIR6753, MIR6754, MIR6757, MIR676, MIR6760, MIR6762, MIR6763, MIR6765, MIR6768, MIR6775, MIR6777, MIR6779, MIR6780B, MIR6781, MIR6782, MIR6784, MIR6786, MIR6790, MIR6792, MIR6797, MIR6799,
MIR6803, MIR6807, MIR6811, MIR6813, MIR6815, MIR6816, MIR6821, MIR6823, MIR6827, MIR6835, MIR6853, MIR6854, MIR6855, MIR6856, MIR6860, MIR6864, MIR6865, MIR6867, MIR6870, MIR6871, MIR6874, MIR6876, MIR6882, MIR6888, MIR6891,
MIR6892, MIR7-2, MIR7-3, MIR7-3HG, MIR708, MIR7106, MIR7111, MIR7150, MIR7153, MIR7155, MIR7156, MIR7157, MIR7159, MIR7160, MIR744, MIR759, MIR760, MIR762, MIR762HG, MIR765, MIR770, MIR7843, MIR7845, MIR7848, MIR7849,
MIR7850, MIR7852, MIR7853, MIR7854, MIR7973-1, MIR7974, MIR7976, MIR7977, MIR802, MIR8059, MIR8064, MIR8066, MIR8071-1, MIR8073, MIR8074, MIR8079, MIR8082, MIR8084, MIR8089, MIR875, MIR885, MIR9-1, MIR9-1HG, MIR9-3HG, MIR924HG,
MIR93, MIR933, MIR938, MIR942, MIR95, MIR99A, MIR99AHG, MIR99B, MIRLET7A2, MIRLET7E, MIRLET7I, MIRLET7IHG, MIS12, MIS18A, MIS18A-AS1, MIS18BP1, MISFA, MISO1, MISP, MISP3, MITD1, MITF, MIX23, MIXL1, MKI67,
MKKS, MKLN1, MKLN1-AS, MKNK1, MKNK2, MKRN1, MKRN2, MKRN2OS, MKRN3, MKS1, MKX, MLC1, MLEC, MLF1, MLF1-DT, MLF2, MLH1, MLH3, MLIP-IT1, MLKL, MLLT1, MLLT10, MLLT10P2, MLLT11, MLLT3,
MLLT6, MLN, MLNR, MLPH, MLST8, MLX, MLXIP, MLXIPL, MLYCD, MMAB, MMACHC, MMADHC, MMADHC-DT, MMD, MMD2, MME, MMEL1, MMGT1, MMP1, MMP10, MMP11, MMP12, MMP13, MMP14, MMP15,
MMP16, MMP17, MMP19, MMP2, MMP20, MMP23B, MMP24, MMP24OS, MMP25, MMP26, MMP28, MMP3, MMP7, MMP8, MMP9, MMRN1, MMRN2, MMS19, MMS22L, MMUT, MN1, MNAT1, MND1, MNDA, MNMIP1,
MNS1, MNT, MNX1, MOAP1, MOB1A, MOB1B, MOB3A, MOB3B, MOB3C, MOB4, MOBP, MOCOS, MOCS1, MOCS2, MOCS2-DT, MOCS3, MOG, MOGAT1, MOGAT2, MOGAT3, MOGS, MOK, MON1A, MON1B, MON2,
MORC1, MORC2, MORC2-AS1, MORC3, MORC4, MORF4L1, MORF4L2, MORN1, MORN2, MORN3, MORN4, MORN5, MOSMO, MOSPD1, MOSPD2, MOSPD3, MOV10, MOV10L1, MOXD1, MOXD2P, MPC1, MPC2, MPDU1, MPDU1-AS1, MPDZ,
MPEG1, MPG, MPHOSPH10, MPHOSPH10P1, MPHOSPH6, MPHOSPH8, MPHOSPH9, MPI, MPIG6B, MPLKIP, MPND, MPO, MPP1, MPP2, MPP3, MPP4, MPP7, MPPE1, MPPE1P2, MPPED1, MPPED2, MPRIP, MPST, MPV17, MPV17L,
MPV17L2, MPZ, MPZL1, MPZL2, MPZL3, MR1, MRAP, MRAP2, MRAS, MRC1, MRC2, MRE11, MREG, MRFAP1, MRFAP1L1, MRFAP1L2, MRGBP, MRGPRE, MRGPRF, MRGPRF-AS1, MRGPRG-AS1, MRGPRX2, MRGPRX9P, MRI1, MRM1,
MRM2, MRM3, MRNIP, MRNIP-DT, MRO, MROCKI, MROH1, MROH2B, MROH3P, MROH5, MROH6, MROH7, MROH7-TTC4, MROH8, MROH9, MRPL1, MRPL10, MRPL11, MRPL12, MRPL13, MRPL14, MRPL15, MRPL16, MRPL17, MRPL18,
MRPL19, MRPL2, MRPL20, MRPL20-AS1, MRPL21, MRPL22, MRPL22P1, MRPL24, MRPL27, MRPL28, MRPL2P1, MRPL3, MRPL30, MRPL32, MRPL33, MRPL34, MRPL35, MRPL36, MRPL37, MRPL38, MRPL39, MRPL4, MRPL40, MRPL41, MRPL42,
MRPL42P6, MRPL43, MRPL44, MRPL45, MRPL46, MRPL47, MRPL48, MRPL49, MRPL49P1, MRPL50, MRPL51, MRPL52, MRPL53, MRPL53P1, MRPL54, MRPL55, MRPL57, MRPL57P3, MRPL58, MRPL9, MRPS10, MRPS10P1, MRPS11, MRPS12, MRPS14,
MRPS15, MRPS16, MRPS17, MRPS17P3, MRPS18A, MRPS18B, MRPS18C, MRPS2, MRPS21, MRPS21P5, MRPS21P8, MRPS22, MRPS23, MRPS24, MRPS25, MRPS26, MRPS27, MRPS28, MRPS30, MRPS30-DT, MRPS31, MRPS31P1, MRPS31P5, MRPS33, MRPS34,
MRPS35, MRPS35P2, MRPS5, MRPS6, MRPS7, MRPS9, MRPS9-AS1, MRPS9-AS2, MRRF, MRS2, MRTFA, MRTFB, MRTO4, MS4A10, MS4A12, MS4A13, MS4A14, MS4A15, MS4A3, MS4A4A, MS4A4E, MS4A5, MS4A6A, MS4A6E, MS4A7,
MSANTD1, MSANTD2, MSANTD2-AS1, MSANTD3, MSANTD4, MSC, MSC-AS1, MSGN1, MSH2, MSH3, MSH4, MSH5, MSH5-SAPCD1, MSH6, MSI1, MSI2, MSI2-AS1, MSL1, MSL2, MSL3, MSL3P1, MSLN, MSLNL, MSMB, MSMO1,
MSMP, MSN, MSR1, MSRA, MSRB1, MSRB2, MSRB3, MSS51, MST1, MST1L, MST1R, MSTO1, MSX1, MSX2, MT-ATP6, MT-ATP8, MT-CO1, MT-CO2, MT-CO3, MT-CYB, MT-ND1, MT-ND2, MT-ND3, MT-ND4, MT-ND4L,
MT-ND5, MT-ND6, MT-RNR1, MT-RNR2, MT-TA, MT-TC, MT-TD, MT-TE, MT-TF, MT-TG, MT-TH, MT-TI, MT-TK, MT-TL1, MT-TL2, MT-TM, MT-TN, MT-TP, MT-TQ, MT-TR, MT-TS1, MT-TS2, MT-TT, MT-TV, MT-TW,
MT-TY, MT1A, MT1E, MT1F, MT1G, MT1IP, MT1JP, MT1M, MT1P3, MT1X, MT2A, MT3, MTA1, MTA1-DT, MTA2, MTA3, MTAP, MTARC1, MTARC2, MTATP6P16, MTATP6P21, MTBP, MTCH1, MTCH2, MTCL1,
MTCL2, MTCL3, MTCO1P11, MTCO1P12, MTCO1P20, MTCO1P38, MTCO1P39, MTCO1P5, MTCO1P53, MTCO2P20, MTCO2P32, MTCO2P5, MTCO3P12, MTCO3P2, MTCO3P21, MTCO3P30, MTCO3P38, MTCO3P44, MTCO3P47, MTCP1, MTCYBP45, MTDH, MTERF1, MTERF2, MTERF3,
MTERF4, MTF1, MTF2, MTFMT, MTFP1, MTFR1, MTFR1L, MTFR2, MTG1, MTG2, MTHFD1, MTHFD1L, MTHFD2, MTHFD2L, MTHFD2P1, MTHFR, MTHFS, MTHFSD, MTIF2, MTIF3, MTLN, MTM1, MTMR1, MTMR10, MTMR11,
MTMR12, MTMR14, MTMR2, MTMR3, MTMR4, MTMR7, MTMR8, MTMR9, MTMR9LP, MTNAP1, MTNAP1P1, MTND1P15, MTND1P36, MTND2P23, MTND2P25, MTND2P33, MTND3P13, MTND3P21, MTND3P25, MTND4LP1, MTND4LP24, MTND4LP30, MTND4P12, MTND4P15, MTND4P24,
MTND4P28, MTND4P6, MTND5P11, MTND5P18, MTND5P28, MTND5P30, MTND5P33, MTND5P8, MTND6P18, MTND6P24, MTNR1A, MTNR1B, MTO1, MTOR, MTPAP, MTPN, MTR, MTRES1, MTRES1P1, MTREX, MTRF1, MTRF1L, MTRFR, MTRR, MTSS1,
MTSS2, MTTP, MTURN, MTUS1, MTUS1-DT, MTUS2, MTX1, MTX2, MTX3, MUC1, MUC12, MUC12-AS1, MUC13, MUC17, MUC19, MUC20, MUC21, MUC22, MUC3A, MUC4, MUC5AC, MUC5B, MUC6, MUCL1, MUCL3,
MUL1, MUS81, MUSK, MUSTN1, MUTYH, MVB12A, MVB12B, MVD, MVK, MVP, MX1, MX2, MXD1, MXD3, MXD4, MXI1, MXRA7, MXRA8, MYADM, MYB, MYBBP1A, MYBL1, MYBL2, MYBPC1, MYBPC2,
MYBPH, MYBPHL, MYC, MYCBP, MYCBP2, MYCBP2-AS1, MYCBPAP, MYCL, MYCL-AS1, MYCN, MYCNOS, MYCNUT, MYCT1, MYD88, MYDGF, MYEF2, MYEOV, MYG1, MYG1-AS1, MYH10, MYH11, MYH14, MYH15, MYH2, MYH3,
MYH6, MYH7B, MYH8, MYH9, MYH9-DT, MYHAS, MYL11, MYL12-AS1, MYL12A, MYL12B, MYL2, MYL3, MYL4, MYL5, MYL6, MYL6B, MYL6B-AS1, MYL9, MYLIP, MYLK, MYLK2, MYLK3, MYMK, MYNN, MYO10,
MYO15A, MYO15B, MYO16, MYO16-AS1, MYO18A, MYO18B, MYO19, MYO1A, MYO1B, MYO1B-AS1, MYO1C, MYO1D, MYO1E, MYO1F, MYO1G, MYO1H, MYO3A, MYO3B, MYO3B-AS1, MYO5A, MYO5B, MYO5C, MYO6, MYO7A, MYO7B,
MYO9A, MYO9A-AS1, MYO9B, MYOCD, MYOCOS, MYOD1, MYOF, MYOG, MYOM1, MYOM2, MYOM3, MYORG, MYOT, MYOZ1, MYOZ2, MYOZ3, MYPN, MYPOP, MYRF, MYRFL, MYRIP, MYSM1, MYT1, MYT1L, MYZAP,
MZB1, MZF1, MZT1, MZT2A, MZT2B, N4BP1, N4BP2, N4BP2L1, N4BP2L2, N4BP3, NAA10, NAA15, NAA16, NAA20, NAA25, NAA30, NAA35, NAA38, NAA40, NAA50, NAA50P2, NAA60, NAA80, NAAA, NAALAD2,
NAALADL2, NAALADL2-AS3, NAB1, NAB2, NABP1, NABP2, NACA, NACA2, NACA4P, NACAD, NACAP2, NACAP8, NACC1, NACC2, NADK, NADK2, NADSYN1, NAE1, NAF1, NAGA, NAGK, NAGLU, NAGPA, NAGPA-AS1, NAGS,
NAIF1, NAIPP3, NALCN, NALCN-AS1, NALF1, NALF2, NALT1, NAMPT, NAMPT-AS1, NAMPTP1, NANOG, NANOGP8, NANOS1, NANOS2, NANOS3, NANP, NANS, NAP1L1, NAP1L1P3, NAP1L2, NAP1L3, NAP1L4, NAP1L5, NAP1L5P1, NAP1L6P,
NAPA, NAPB, NAPEPLD, NAPG, NAPRT, NAPSA, NAPSB, NARF, NARF-AS2, NARS1, NARS1P2, NARS2, NASP, NAT1, NAT10, NAT14, NAT16, NAT2, NAT8, NAT9, NATD1, NAV1, NAV2, NAV2-AS3, NAV2-AS4,
NAV2-AS5, NAV3, NAXD, NAXD-AS1, NAXE, NAXEP2, NBAS, NBDY, NBEA, NBEAL1, NBEAL2, NBN, NBPF1, NBPF10, NBPF11, NBPF12, NBPF14, NBPF15, NBPF19, NBPF25P, NBPF26, NBPF3, NBPF9, NBR1, NBR2,
NCALD, NCAM1, NCAM1-AS2, NCAM2, NCAN, NCAPD2, NCAPD3, NCAPG, NCAPG2, NCAPH, NCAPH2, NCBP1, NCBP2, NCBP2-AS1, NCBP2AS2, NCBP2L, NCBP3, NCCRP1, NCDN, NCEH1, NCF2, NCF4, NCF4-AS1, NCK1, NCK1-DT,
NCK2, NCKAP1, NCKAP1L, NCKAP5, NCKAP5-AS2, NCKAP5L, NCKIPSD, NCLN, NCMAP, NCOA1, NCOA2, NCOA3, NCOA4, NCOA5, NCOA6, NCOA7, NCOA7-AS1, NCOR1, NCOR2, NCR1, NCR2, NCR3, NCR3LG1, NCS1, NCSTN,
NDC1, NDC80, NDE1, NDE1P2, NDEL1, NDFIP1, NDFIP2, NDFIP2-AS1, NDN, NDNF, NDOR1, NDRG1, NDRG2, NDRG3, NDRG4, NDST1, NDST2, NDST3, NDST4, NDUFA1, NDUFA10, NDUFA11, NDUFA12, NDUFA13, NDUFA2,
NDUFA3, NDUFA3P4, NDUFA5, NDUFA5P3, NDUFA6, NDUFA6-DT, NDUFA7, NDUFA8, NDUFA9, NDUFAB1, NDUFAF1, NDUFAF2, NDUFAF2P1, NDUFAF3, NDUFAF4, NDUFAF5, NDUFAF6, NDUFAF7, NDUFAF8, NDUFB1, NDUFB10, NDUFB11, NDUFB2, NDUFB2-AS1, NDUFB3,
NDUFB4, NDUFB4P2, NDUFB4P9, NDUFB5, NDUFB5P1, NDUFB5P2, NDUFB6, NDUFB7, NDUFB8, NDUFB8P1, NDUFB8P2, NDUFB9, NDUFB9P3, NDUFC1, NDUFC2, NDUFC2-KCTD14, NDUFS1, NDUFS2, NDUFS3, NDUFS4, NDUFS5, NDUFS6, NDUFS7, NDUFS8, NDUFV1,
NDUFV1-DT, NDUFV2, NDUFV2-AS1, NDUFV3, NEAT1, NEB, NEBL, NECAB1, NECAB2, NECAB3, NECAP1, NECAP1P2, NECAP2, NECTIN1, NECTIN1-AS1, NECTIN2, NECTIN2P1, NECTIN3, NECTIN4, NEDD1, NEDD4, NEDD4L, NEDD8, NEDD8-MDP1, NEDD9,
NEFH, NEFL, NEFM, NEGR1, NEGR1-IT1, NEIL1, NEIL2, NEIL3, NEK1, NEK10, NEK11, NEK2, NEK2-DT, NEK3, NEK4, NEK4P2, NEK5, NEK6, NEK7, NEK8, NEK9, NELFA, NELFB, NELFCD, NELFE,
NELL1, NELL2, NEMF, NEMP1, NEMP2, NEMP2-DT, NENF, NENFP3, NEO1, NEPRO-AS1, NES, NET1, NETO1, NETO2, NEU1, NEU3, NEU4, NEUID, NEURL1, NEURL1-AS1, NEURL1B, NEURL2, NEURL3, NEURL4, NEUROD1,
NEUROD2, NEUROD4, NEUROD6, NEUROG1, NEUROG2, NEUROG2-AS1, NEUROG3, NEXMIF, NEXN, NEXN-AS1, NF1, NF1P6, NF2, NFAM1, NFASC, NFAT5, NFATC1, NFATC2, NFATC2IP, NFATC3, NFATC4, NFE2, NFE2L1, NFE2L1-DT, NFE2L2,
NFE2L3, NFE4, NFIA, NFIA-AS1, NFIA-AS2, NFIB, NFIB-AS1, NFIC, NFIL3, NFIX, NFKB1, NFKB2, NFKBIA, NFKBIB, NFKBID, NFKBIE, NFKBIL1, NFKBIZ, NFRKB, NFS1, NFU1, NFX1, NFXL1, NFYA, NFYB,
NFYC, NGDN, NGEF, NGF, NGF-AS1, NGFR, NGFR-AS1, NGLY1, NGRN, NHEJ1, NHERF1, NHERF2, NHLH1, NHLRC1, NHLRC2, NHLRC3, NHLRC4, NHP2, NHS, NHSL1, NHSL2, NHSL3, NIBAN1, NIBAN2, NIBAN3,
NICN1, NICOL1, NID1, NID2, NIF3L1, NIFK, NIFK-AS1, NIFKP1, NIFKP3, NIM1K, NIN, NINJ1, NINJ2, NINJ2-AS1, NINL, NIP7, NIPA1, NIPA2, NIPAL1, NIPAL2, NIPAL3, NIPAL4, NIPBL, NIPSNAP1, NIPSNAP2,
NIPSNAP3A, NIPSNAP3B, NISCH, NIT1, NIT2, NKAIN1, NKAIN2, NKAIN3, NKAIN4, NKAP, NKAPD1, NKAPP1, NKD1, NKD2, NKG7, NKILA, NKIRAS1, NKIRAS2, NKPD1, NKRF, NKTR, NKX1-1, NKX1-2, NKX2-1, NKX2-2,
NKX2-3, NKX2-4, NKX2-5, NKX2-8, NKX3-1, NKX3-2, NKX6-1, NKX6-2, NKX6-3, NLE1, NLGN1, NLGN1-AS1, NLGN2, NLGN4X, NLGN4Y, NLK, NLN, NLRC3, NLRC4, NLRC5, NLRP1, NLRP10, NLRP11, NLRP12, NLRP14,
NLRP2, NLRP3, NLRP4, NLRP6, NLRP7, NLRX1, NMB, NMBR, NMD3, NME1, NME1-NME2, NME2, NME2P2, NME3, NME4, NME5, NME6, NME7, NME9, NMI, NMNAT1, NMNAT2, NMNAT3, NMRAL1, NMRAL2P,
NMRK1, NMRK2, NMT1, NMT2, NMU, NMUR1, NMUR2, NNMT, NNT, NOA1, NOAZFP, NOB1, NOBOX, NOC2L, NOC2LP1, NOC3L, NOC4L, NOCT, NOD1, NOD2, NODAL, NOG, NOL10, NOL11, NOL12,
NOL3, NOL4, NOL4L, NOL4L-AS1, NOL4L-DT, NOL6, NOL7, NOL8, NOL9, NOLC1, NOM1, NOMO1, NOMO2, NOMO3, NONO, NOP10, NOP14, NOP16, NOP2, NOP35P1, NOP53, NOP53-AS1, NOP56, NOP58, NOP9,
NOPCHAP1, NORAD, NOS1, NOS1AP, NOS2, NOS2P1, NOS2P4, NOS3, NOSIP, NOSTRIN, NOTCH1, NOTCH2, NOTCH2NLA, NOTCH2P1, NOTCH3, NOTCH4, NOTO, NOTUM, NOVA1, NOVA1-DT, NOVA2, NOX1, NOX3, NOX4, NOX5,
NOXA1, NOXO1, NPAS1, NPAS2, NPAS3, NPAS4, NPAT, NPB, NPBWR2, NPC1, NPC1L1, NPC2, NPDC1, NPEPPS, NPEPPSP1, NPFFR1, NPFFR2, NPHP1, NPHP3, NPHP3-ACAD11, NPHP3-AS1, NPHP4, NPHS1, NPHS2, NPIPB15,
NPIPB2, NPIPB4, NPIPB8, NPL, NPLOC4, NPM1, NPM1P36, NPM1P39, NPM1P52, NPM2, NPM3, NPNT, NPPA, NPPA-AS1, NPPB, NPPC, NPR1, NPR2, NPR3, NPRL2, NPRL3, NPSR1-AS1, NPTN, NPTX1, NPTX2,
NPTXR, NPVF, NPW, NPY, NPY1R, NPY2R, NPY5R, NPY6R, NQO1, NQO1-AS1, NQO1-DT, NQO2, NQO2-AS1, NR0B1, NR0B2, NR1D1, NR1D2, NR1H2, NR1H3, NR1H4, NR1I2, NR1I3, NR2C1, NR2C2, NR2C2AP,
NR2E1, NR2E3, NR2F1, NR2F1-AS1, NR2F2, NR2F2-AS1, NR2F6, NR3C1, NR3C2, NR4A1, NR4A1AS, NR4A2, NR4A3, NR5A1, NR5A2, NR6A1, NRAD1, NRAL, NRARP, NRAS, NRAV, NRBF2, NRBP1, NRBP2, NRCAM,
NRDC, NRDE2, NREP, NREP-AS1, NREPP1, NREPP2, NRF1, NRG1, NRG1-IT1, NRG1-IT3, NRG2, NRG3, NRG4, NRGN, NRIP1, NRIP2, NRIP3, NRIP3-DT, NRK, NRL, NRM, NRN1, NRN1L, NRP1, NRP2,
NRROS, NRSN1, NRSN2, NRSN2-AS1, NRTN, NRXN1, NRXN1-DT, NRXN2, NRXN3, NRXN3-AS2, NSA2, NSD1, NSD2, NSD3, NSDHL, NSF, NSFL1C, NSG1, NSG2, NSL1, NSMAF, NSMCE1, NSMCE1-DT, NSMCE2, NSMCE3,
NSMCE4A, NSMF, NSRP1, NSUN2, NSUN3, NSUN4, NSUN5, NSUN5P2, NSUN6, NSUN7, NT5C, NT5C1A, NT5C1B, NT5C2, NT5C3A, NT5C3B, NT5DC1, NT5DC2, NT5DC3, NT5DC4, NT5E, NT5M, NTAN1, NTAN1P3, NTAQ1,
NTF3, NTF4, NTHL1, NTM, NTM-AS3, NTMT1, NTMT2, NTN1, NTN3, NTN4, NTNG1, NTNG2, NTPCR, NTRAS, NTRK1, NTRK2, NTRK3, NTS, NTSR1, NTSR2, NUAK1, NUAK2, NUB1, NUBP1, NUBP2,
NUBPL, NUCB1, NUCB2, NUCKS1, NUCKS1P1, NUCLEOLIN, NUDC, NUDCD1, NUDCD2, NUDCD3, NUDT1, NUDT10, NUDT11, NUDT12, NUDT13, NUDT14, NUDT15, NUDT16, NUDT16-DT, NUDT16L1, NUDT16L2P, NUDT17, NUDT18, NUDT19, NUDT19P4,
NUDT19P5, NUDT2, NUDT21, NUDT22, NUDT3, NUDT4, NUDT5, NUDT6, NUDT7, NUDT8, NUDT9, NUF2, NUFIP1, NUFIP2, NUGGC, NUMA1, NUMA1-AS1, NUMBL, NUP107, NUP133, NUP153, NUP155, NUP160, NUP188, NUP205,
NUP210, NUP210L, NUP210P1, NUP214, NUP35, NUP37, NUP42, NUP43, NUP50, NUP50-DT, NUP54, NUP58, NUP62, NUP62CL, NUP85, NUP88, NUP93, NUP93-DT, NUP98, NUPR1, NUPR2, NUS1, NUSAP1, NUTF2, NUTF2P6,
NUTM1, NUTM2A-AS1, NUTM2B-AS1, NVL, NWD1, NWD2, NXF1, NXF3, NXN, NXNL2, NXPE1, NXPE2, NXPE3, NXPH1, NXPH2, NXPH3, NXPH4, NXT1, NXT2, NYAP1, NYAP2, NYNRIN, NYX, OAF, OARD1,
OAS1, OAS2, OAS3, OASL, OASL2P, OAT, OAZ1, OAZ2, OAZ3, OBI1, OBI1-AS1, OBSCN, OBSCN-AS1, OBSL1, OC90, OCA2, OCEL1, OCIAD1, OCIAD2, OCLN, OCM, OCRL, OCSTAMP, ODAD1, ODAD2,
ODAD3, ODAD4, ODAM, ODAPH, ODC1, ODF1, ODF2, ODF2L, ODR4, OFD1, OFD1P17, OGA, OGDH, OGDHL, OGFOD1, OGFOD2, OGFOD3, OGFR, OGFR-AS1, OGFRL1, OGG1, OGN, OGT, OIP5, OIP5-AS1,
OLA1, OLA1P2, OLAH, OLFM1, OLFM2, OLFM3, OLFML1, OLFML2A, OLFML2B, OLFML3, OLIG1, OLIG2, OLIG3, OLMALINC, OLR1, OMA1, OMD, OMP, ONECUT1, ONECUT2, ONECUT3, OOEP, OOEP-AS1, OOEPP2, OOSP1P1,
OPA1, OPA1-AS1, OPA3, OPCML, OPHN1, OPLAH, OPN3, OPN4, OPRD1, OPRK1, OPRL1, OPRM1, OPTN, OR10A3, OR10A5, OR10AA1P, OR10AH1P, OR10J2P, OR10J4, OR10J6P, OR10T2, OR10W1, OR10Y1P, OR11H6, OR13C2,
OR13C3, OR13D2P, OR13J1, OR13K1P, OR14L1, OR1AB1P, OR1E2, OR1F1, OR1F2P, OR1J1, OR1N2, OR1S1, OR1S2, OR1X1P, OR1X5P, OR2AI1P, OR2AT1P, OR2B11, OR2F1, OR2H4P, OR2J1, OR2L5, OR2N1P, OR2W1, OR2W1-AS1,
OR4D10, OR4D8P, OR4F15, OR4F6, OR4K11P, OR4K15, OR4K17, OR4K6P, OR4K8P, OR4S2, OR4T1P, OR4X2, OR51A10P, OR51A6P, OR51E2, OR51G1, OR51I2, OR51M1, OR51T1, OR51V1, OR52A1, OR52A4P, OR52K2, OR56B3P, OR56B4,
OR5A1, OR5G5P, OR5H5P, OR5M12P, OR5P3, OR6C69P, OR6C70, OR6C74, OR6K6, OR6P1, OR6Q1, OR7A5, OR7E14P, OR7E7P, OR7E94P, OR7G1, OR8A2P, OR8B5P, OR8B6P, OR8D1, OR8G2P, OR8Q1P, ORAI1, ORAI2, ORAI3,
ORC1, ORC2, ORC3, ORC4, ORC5, ORC6, ORMDL1, ORMDL2, ORMDL3, OS9, OSBP, OSBP2, OSBPL10, OSBPL10-AS1, OSBPL11, OSBPL1A, OSBPL3, OSBPL5, OSBPL6, OSBPL7, OSBPL8, OSBPL9, OSCAR, OSCP1, OSER1,
OSER1-DT, OSGEP, OSGEPL1, OSGEPL1-AS1, OSGIN1, OSGIN2, OSM, OSMR, OSR1, OSR2, OST4, OSTC, OSTCP1, OSTF1, OSTM1, OTOA, OTOF, OTOG, OTOGL, OTOP1, OTOP1P1, OTOP2, OTOP3, OTOR, OTP,
OTUB1, OTUB2, OTUD1, OTUD3, OTUD4, OTUD5, OTUD6B, OTUD6B-AS1, OTUD7A, OTUD7B, OTULIN, OTULIN-DT, OTULINL, OTX1, OTX2, OTX2-AS1, OVCA2, OVGP1, OVOL1, OVOL1-AS1, OVOL2, OVOL3, OVOS2P, OXA1L, OXA1L-DT,
OXCT1, OXCT2, OXCT2P1, OXER1, OXGR1, OXLD1, OXNAD1, OXR1, OXSM, OXSR1, OXTR, P2RX1, P2RX2, P2RX3, P2RX4, P2RX5, P2RX5-TAX1BP3, P2RX6, P2RX7, P2RY1, P2RY10, P2RY11, P2RY12, P2RY13, P2RY14,
P2RY2, P2RY6, P2RY8, P3H1, P3H2, P3H2-AS1, P3H3, P3H4, P4HA1, P4HA2, P4HA2-AS1, P4HA3, P4HA3-AS1, P4HB, P4HTM, PA2G4, PAAF1, PABIR1, PABIR2, PABIR3, PABPC1, PABPC1L, PABPC4, PABPC4L, PABPC5,
PABPC5-AS1, PABPN1, PABPN1L, PACC1, PACRG, PACRG-AS1, PACRG-AS3, PACRGL, PACS1, PACS2, PACSIN1, PACSIN2, PACSIN3, PADI1, PADI2, PADI4, PAEP, PAF1, PAFAH1B1, PAFAH1B2, PAFAH1B2P2, PAFAH1B3, PAFAH2, PAG1, PAGE4,
PAGE4P1, PAGE5, PAGR1, PAH, PAICS, PAIP1, PAIP2, PAIP2B, PAK1, PAK1IP1, PAK2, PAK3, PAK4, PAK5, PAK6-AS1, PALB2, PALD1, PALLD, PALM, PALM2, PALM2AKAP2, PALM2AKAP2-AS1, PALM3, PALMD, PALS1,
PALS2, PAM, PAM16, PAMR1, PAN2, PAN3, PANDAR, PANK1, PANK1-AS1, PANK2, PANK3, PANK4, PANO1, PANX1, PANX2, PAOX, PAPLN, PAPOLA, PAPOLG, PAPPA, PAPPA2, PAPSS1, PAPSS2, PAQR3, PAQR4,
PAQR5, PAQR5-DT, PAQR6, PAQR7, PAQR8, PAQR9, PAQR9-AS1, PARAIL, PARD3, PARD3B, PARD6A, PARD6B, PARD6G, PARD6G-AS1, PARG, PARGP1, PARK7, PARL, PARLP1, PARM1, PARN, PARP1, PARP10, PARP11, PARP11-AS1,
PARP12, PARP14, PARP15, PARP16, PARP2, PARP3, PARP4, PARP6, PARP8, PARP9, PARPBP, PARS2, PART1, PARVA, PARVB, PARVG, PASK, PATE3, PATJ, PATL1, PATL1-DT, PATL2, PATZ1, PAWR, PAWRP1,
PAX1, PAX2, PAX3, PAX4, PAX5, PAX6, PAX7, PAX8, PAX8-AS1, PAX9, PAXBP1, PAXBP1-AS1, PAXIP1, PAXIP1-DT, PBDC1, PBK, PBLD, PBRM1, PBX1, PBX1-AS1, PBX2, PBX3, PBX4, PBXIP1, PC,
PCA3, PCARE, PCAT18, PCAT19, PCAT4, PCAT5, PCAT7, PCBD1, PCBD2, PCBP1, PCBP1-AS1, PCBP2, PCBP2-OT1, PCBP3, PCBP4, PCCA, PCCB, PCDH1, PCDH10, PCDH10-DT, PCDH12, PCDH15, PCDH17, PCDH18, PCDH19,
PCDH20, PCDH7, PCDH8, PCDH9, PCDH9-AS2, PCDHA10, PCDHA12, PCDHA13, PCDHA2, PCDHA3, PCDHA4, PCDHA5, PCDHA6, PCDHA7, PCDHA8, PCDHAC1, PCDHAC2, PCDHB1-AS1, PCDHB10, PCDHB11, PCDHB12, PCDHB13, PCDHB14, PCDHB16, PCDHB17P,
PCDHB18P, PCDHB2, PCDHB3, PCDHB4, PCDHB5, PCDHB6, PCDHB7, PCDHB8, PCDHB9, PCDHGA1, PCDHGA10, PCDHGA11, PCDHGA12, PCDHGA2, PCDHGA3, PCDHGA4, PCDHGA7, PCDHGA8, PCDHGA9, PCDHGB1, PCDHGB2, PCDHGB4, PCDHGB5, PCDHGB6, PCDHGB7,
PCDHGB9P, PCDHGC3, PCDHGC4, PCDHGC5, PCED1A, PCED1B, PCED1B-AS1, PCED1CP, PCF11, PCGEM1, PCGF1, PCGF2, PCGF3, PCGF3-AS1, PCGF3-AS2, PCGF5, PCGF6, PCID2, PCIF1, PCK1, PCK2, PCLAF, PCLO, PCM1, PCMT1,
PCMTD1, PCMTD2, PCNA, PCNAP4, PCNP, PCNPP2, PCNT, PCNX1, PCNX2, PCNX3, PCNX4, PCNX4-DT, PCOLCE, PCOLCE-AS1, PCOLCE2, PCOTH, PCP4, PCSK1, PCSK1N, PCSK2, PCSK4, PCSK5, PCSK6, PCSK6-AS1, PCSK7,
PCSK9, PCTP, PCYOX1, PCYOX1L, PCYT1A, PCYT1B, PCYT2, PDAP1, PDC-AS1, PDCD1, PDCD10, PDCD11, PDCD1LG2, PDCD2, PDCD2L, PDCD2P1, PDCD4, PDCD5, PDCD6, PDCD6IP, PDCD6IPP2, PDCD7, PDCL, PDCL2, PDCL3,
PDCL3P6, PDE11A, PDE1A, PDE1B, PDE1C, PDE2A, PDE2A-AS1, PDE3A, PDE3B, PDE4A, PDE4B, PDE4B-AS1, PDE4C, PDE4D, PDE4D-AS1, PDE4DIP, PDE4DIPP6, PDE5A, PDE6B, PDE6D, PDE6G, PDE7A, PDE7B, PDE7B-AS1, PDE8A,
PDE8B, PDE9A, PDF, PDGFA, PDGFA-DT, PDGFB, PDGFC, PDGFD, PDGFRA, PDGFRB, PDGFRL, PDHA1, PDHA1P1, PDHB, PDHX, PDIA2, PDIA3, PDIA4, PDIA5, PDIA6, PDIK1L, PDK1, PDK2, PDK3, PDK4,
PDLIM1, PDLIM1P4, PDLIM2, PDLIM3, PDLIM4, PDLIM5, PDLIM7, PDP1, PDP2, PDPK1, PDPN, PDPR, PDPR2P, PDRG1, PDS5A, PDS5B, PDSS1, PDSS2, PDX1, PDXDC1, PDXDC2P, PDXDC2P-NPIPB14P, PDXK, PDXP, PDXP-DT,
PDYN, PDYN-AS1, PDZD11, PDZD2, PDZD4, PDZD7, PDZD8, PDZD9, PDZK1, PDZK1IP1, PDZPH1P, PDZRN3, PDZRN3-AS1, PDZRN4, PEA15, PEA15-AS1, PEAK1, PEAK3, PEAR1, PEBP1, PEBP4, PEBP4-AS1, PECAM1, PECR, PEDS1,
PEDS1-UBE2V1, PEF1, PEG10, PEG13, PEG3, PELATON, PELI1, PELI2, PELI3, PELO, PELO-AS1, PELP1, PELP1-DT, PEMT, PENK, PENK-AS1, PEPD, PER1, PER2, PER3, PERM1, PERP, PES1, PET100, PET117,
PEX1, PEX10, PEX11A, PEX11B, PEX11G, PEX12, PEX13, PEX14, PEX16, PEX19, PEX2, PEX26, PEX3, PEX39, PEX5, PEX5L, PEX5L-AS2, PEX6, PEX7, PFAS, PFDN1, PFDN1P2, PFDN2, PFDN4, PFDN4P1,
PFDN5, PFDN6, PFKFB1, PFKFB2, PFKFB3, PFKFB3-AS1, PFKFB4, PFKL, PFKM, PFKP, PFKP-DT, PFN1, PFN2, PFN4, PFPLP, PGA3, PGAM1, PGAM1P11, PGAM1P5, PGAM2, PGAM5, PGAP1, PGAP2, PGAP3, PGAP4,
PGAP6, PGBD1, PGBD2, PGBD4, PGBD5, PGC, PGCKA1, PGD, PGDP1, PGF, PGGHG, PGGT1B, PGK1, PGK2, PGLS, PGLS-DT, PGLYRP2, PGLYRP4, PGM1, PGM2, PGM2L1, PGM3, PGM5, PGM5P2, PGM5P3-AS1,
PGP, PGPEP1, PGPEP1L, PGR, PGRMC1, PGRMC2, PGS1, PHACTR1, PHACTR2, PHACTR2-AS1, PHACTR2P1, PHACTR3, PHACTR3-AS1, PHACTR4, PHAF1, PHAX, PHB1, PHB2, PHC1, PHC2, PHC3, PHETA1, PHETA2, PHEX, PHF1,
PHF10, PHF11, PHF12, PHF13, PHF14, PHF19, PHF2, PHF20, PHF20L1, PHF21A, PHF21B, PHF23, PHF24, PHF3, PHF5A, PHF6, PHF7, PHF8, PHGDH, PHIP, PHKA1, PHKA2, PHKB, PHKBP1, PHKG1,
PHKG2, PHLDA1, PHLDA1-AS1, PHLDA2, PHLDA3, PHLDB1, PHLDB2, PHLDB3, PHLPP1, PHLPP2, PHOSPHO1, PHOSPHO2, PHOX2A, PHOX2B, PHPT1, PHRF1, PHTF1, PHTF2, PHYH, PHYHD1, PHYHIP, PHYHIPL, PHYKPL, PI15, PI16,
PI3, PI4K2A, PI4K2B, PI4KA, PI4KAP1, PI4KAP2, PI4KB, PIANP, PIAS1, PIAS2, PIAS3, PIAS4, PIBF1, PICALM, PICART1, PICK1, PICSAR, PID1, PIDD1, PIERCE1, PIERCE2, PIEZO1, PIEZO1-AS1, PIEZO2, PIF1,
PIGA, PIGB, PIGBOS1, PIGC, PIGF, PIGG, PIGH, PIGK, PIGL, PIGM, PIGN, PIGO, PIGO-AS1, PIGP, PIGQ, PIGR, PIGS, PIGT, PIGU, PIGV, PIGW, PIGX, PIGY, PIGZ, PIH1D1,
PIH1D2, PIK3AP1, PIK3C2A, PIK3C2B, PIK3C2G, PIK3C3, PIK3CA, PIK3CA-DT, PIK3CB, PIK3CD, PIK3CD-AS1, PIK3CD-AS2, PIK3CG, PIK3IP1, PIK3R1, PIK3R2, PIK3R3, PIK3R4, PIK3R5, PIK3R5-DT, PIK3R6, PIKFYVE, PILRA, PILRB, PIM1,
PIM2, PIM3, PIMREG, PIN1, PIN1-DT, PIN4, PINK1, PINLYP, PINX1, PIP, PIP4K2A, PIP4K2B, PIP4K2C, PIP4P1, PIP4P2, PIP5K1A, PIP5K1B, PIP5K1C, PIP5KL1, PIPOX, PIR, PIRAT1, PISD, PISRT1, PITHD1,
PITPNA, PITPNA-AS1, PITPNB, PITPNC1, PITPNM1, PITPNM2, PITPNM2-AS1, PITPNM3, PITRM1, PITX1, PITX1-AS1, PITX2, PITX3, PIWIL1, PIWIL2, PIWIL3, PIWIL4, PIWIL4-AS1, PJA1, PJA2, PJVK, PKD1, PKD1L1, PKD1L2, PKD1L3,
PKD1P3, PKD1P4, PKD1P5, PKD1P6, PKD2, PKD2L2, PKDCC, PKDREJ, PKHD1-AS1, PKHD1L1, PKIA, PKIB, PKIG, PKLR, PKM, PKMP3, PKMYT1, PKN1, PKN2, PKN2-AS1, PKN3, PKNOX1, PKNOX2, PKNOX2-DT, PKP1,
PKP2, PKP3, PKP4, PKP4-AS1, PLA2G12A, PLA2G12B, PLA2G15, PLA2G1B, PLA2G2A, PLA2G2C, PLA2G2D, PLA2G3, PLA2G4A, PLA2G4B, PLA2G4C, PLA2G4D, PLA2G4E, PLA2G4E-AS1, PLA2G4F, PLA2G5, PLA2G6, PLA2G7, PLA2R1, PLAA, PLAAT1,
PLAAT3, PLAAT4, PLAAT5, PLAC1, PLAC8, PLAC9, PLAC9P1, PLAG1, PLAGL1, PLAGL2, PLAT, PLAU, PLAUR, PLB1, PLBD1, PLBD1-AS1, PLBD2, PLCB1-IT1, PLCB2, PLCB3, PLCB4, PLCD1, PLCD3, PLCD4, PLCE1,
PLCE1-AS1, PLCE1-AS2, PLCG1, PLCG1-AS1, PLCH1, PLCH2, PLCL1, PLCL2, PLCXD1, PLCXD2, PLCXD3, PLD1, PLD2, PLD3, PLD4, PLD5, PLD6, PLEC, PLEK, PLEK2, PLEKHA1, PLEKHA2, PLEKHA3, PLEKHA4, PLEKHA5

Factor: SMARCA4 (SWI/SNF related BAF chromatin remodeling complex subunit ATPase 4)
